# SCC-25

Organism: Homo sapiens
Source: Harmonizome dataset Sanger Dependency Map Cancer Cell Line Proteomics
Set type: cell line
Association: gene-cell line associations by differential expression of genes across cell lines
Measurement: protein expression by mass spectrometry

cell line derived from Oral Cavity Carcinoma Tumour (Cell Model Passports, SIDM01082)

Higher abundance (99):
ABCD3, AIFM2, ARHGAP23, ARHGEF17, ARL6IP6, ASCC3, ATF7, BRINP1, CACNA2D1, CD2AP, CENPB, CEP131, CHMP7, CLPB, COL17A1, CRYBG3, CSNK1A1, CUL4B, CYGB, DBT, DERL1, DNTTIP2, DOCK9, DSP, DST,
EHMT1, EMD, ENPP4, EPPK1, F3, FAM76A, GALNT1, GCDH, GNG10, GNPTAB, GSS, HLA-C, HLA-H, HNRNPH3, INTS7, ITPRIP, JUNB, KRT10, KRT14, KRT17, KRT5, LAMA3, LAMB3, LAMC2, LDLR,
LEMD2, LEMD3, LONP2, LRRC8A, MB, MOCS2, MRPL57, MTR, NHLRC2, NKAP, NR2C2, NUMA1, NUP153, NUP85, PAK1IP1, PARP4, PC, PI4KB, PLRG1, PPP4R2, PSMD10, PTBP3, PTGFRN, PTGS1, RAB6A,
RALGAPB, RBM15, RBMXL1, RPUSD3, SCAF11, SLC29A1, SOD2, SRA1, SRGAP2, STX10, STX4, STX5, SUN2, TMED5, TNC, TOR1A, UBE2C, UBQLN4, UPF3B, UTP15, VPS33B, WDR75, XPO7, ZNF326

Lower abundance (100):
- SNX6 (sorting nexin 6)
- ELOA (elongin A)
- DDT (D-dopachrome tautomerase)
- LUC7L2 (LUC7 like 2, pre-mRNA splicing factor)
- NME1 (NME/NM23 nucleoside diphosphate kinase 1)
- LZIC (leucine zipper and CTNNBIP1 domain containing)
- VPS4A (vacuolar protein sorting 4 homolog A)
- XPNPEP1 (X-prolyl aminopeptidase 1)
- PAFAH1B2 (platelet activating factor acetylhydrolase 1b catalytic subunit 2)
- NEMF (nuclear export mediator factor)
- NME2 (NME/NM23 nucleoside diphosphate kinase 2)
- BOLA1 (bolA family member 1)
- NFYB (nuclear transcription factor Y subunit beta)
- PFN1 (profilin 1)
- TUBGCP2 (tubulin gamma complex component 2)
- PFDN6 (prefoldin subunit 6)
- CHMP5 (charged multivesicular body protein 5)
- PCNP (PEST proteolytic signal containing nuclear protein)
- GAPDH (glyceraldehyde-3-phosphate dehydrogenase)
- PDCD6IP (programmed cell death 6 interacting protein)
- AP1S1 (adaptor related protein complex 1 subunit sigma 1)
- KLC1 (kinesin light chain 1)
- TXNL1 (thioredoxin like 1)
- MCM10 (minichromosome maintenance 10 replication initiation factor)
- MIF (macrophage migration inhibitory factor)
- POU2F1 (POU class 2 homeobox 1)
- PSMB6 (proteasome 20S subunit beta 6)
- NMD3 (NMD3 ribosome export adaptor)
- UNC45A (unc-45 myosin chaperone A)
- ANKRD27 (ankyrin repeat domain 27)
- OLA1 (Obg like ATPase 1)
- CCT6B (chaperonin containing TCP1 subunit 6B)
- NDUFS4 (NADH:ubiquinone oxidoreductase subunit S4)
- TANK (TRAF family member associated NFKB activator)
- CHCHD3 (coiled-coil-helix-coiled-coil-helix domain containing 3)
- C8orf33 (chromosome 8 open reading frame 33)
- ABCG2 (ATP binding cassette subfamily G member 2 (JR blood group))
- NELFCD (negative elongation factor complex member C/D)
- ATF7IP (activating transcription factor 7 interacting protein)
- SBDS (SBDS ribosome maturation factor)
- DECR1 (2,4-dienoyl-CoA reductase 1)
- TPI1 (triosephosphate isomerase 1)
- PTS (6-pyruvoyltetrahydropterin synthase)
- EDF1 (endothelial differentiation related factor 1)
- POLA2 (DNA polymerase alpha 2, accessory subunit)
- BZW1 (basic leucine zipper and W2 domains 1)
- IQGAP3 (IQ motif containing GTPase activating protein 3)
- ATP6V1G1 (ATPase H+ transporting V1 subunit G1)
- PTRH1 (peptidyl-tRNA hydrolase 1 homolog)
- EIF2B5 (eukaryotic translation initiation factor 2B subunit epsilon)
- LOC100421265
- APC2 (APC regulator of Wnt signaling pathway 2)
- SUMO2 (small ubiquitin like modifier 2)
- LOC105375230 (uncharacterized LOC105375230)
- ACLY (ATP citrate lyase)
- SRP19 (signal recognition particle 19)
- SIRT2 (sirtuin 2)
- NDUFC2 (NADH:ubiquinone oxidoreductase subunit C2)
- NAA10 (N-alpha-acetyltransferase 10, NatA catalytic subunit)
- NPLOC4 (NPL4 homolog, ubiquitin recognition factor)
- TUBA4B (tubulin alpha 4b)
- ERCC2 (ERCC excision repair 2, TFIIH core complex helicase subunit)
- NBN (nibrin)
- COPS8 (COP9 signalosome subunit 8)
- PRR36 (proline rich 36)
- C11orf58 (chromosome 11 open reading frame 58)
- EIF5B (eukaryotic translation initiation factor 5B)
- GFPT1 (glutamine--fructose-6-phosphate transaminase 1)
- NAE1 (NEDD8 activating enzyme E1 subunit 1)
- KCNH1 (potassium voltage-gated channel subfamily H member 1)
- RELL1 (RELT like 1)
- NUBP1 (NUBP iron-sulfur cluster assembly factor 1, cytosolic)
- TSN (translin)
- HS2ST1 (heparan sulfate 2-O-sulfotransferase 1)
- NLGN1 (neuroligin 1)
- ETF1 (eukaryotic translation termination factor 1)
- TPRKB (TP53RK binding protein)
- WDR70 (WD repeat domain 70)
- PPIL3 (peptidylprolyl isomerase like 3)
- PFKP (phosphofructokinase, platelet)
- BTF3L4 (basic transcription factor 3 like 4)
- LRRC40 (leucine rich repeat containing 40)
- NAA20 (N-alpha-acetyltransferase 20, NatB catalytic subunit)
- SEPHS1P7 (selenophosphate synthetase 1 pseudogene 7)
- MTERF4 (mitochondrial transcription termination factor 4)
- AAMP (angio associated migratory cell protein)
- TAF12 (TATA-box binding protein associated factor 12)
- BRD2 (bromodomain containing 2)
- RAB3GAP1 (RAB3 GTPase activating protein catalytic subunit 1)
- PTPN11 (protein tyrosine phosphatase non-receptor type 11)
- CSK (C-terminal Src kinase)
- LSM14A (LSM14A mRNA processing body assembly factor)
- MRPL51 (mitochondrial ribosomal protein L51)
- MMP3 (matrix metallopeptidase 3)
- MT-ATP8 (mitochondrially encoded ATP synthase 8)
- NUP62 (nucleoporin 62)
- COPS6 (COP9 signalosome subunit 6)
- AFF2 (ALF transcription elongation factor 2)
- HINT1 (histidine triad nucleotide binding protein 1)
- KHSRP (KH-type splicing regulatory protein)

Link: https://cellmodelpassports.sanger.ac.uk/passports/SIDM01082
